(S)-2-(5-amino-1-(5-phospho-D-ribosyl)imidazole-4-carboxamido) succinate lyase (fumarate-forming) activity
Candida parapsilosis CDC317, Gene Ontology annotations

Catalysis of the reaction: (S)-2-(5-amino-1-(5-phospho-D-ribosyl)imidazole-4-carboxamido)succinate = fumarate + 5-amino-1-(5-phospho-D-ribosyl)imidazole-4-carboxamide.

Identifier: GO:0070626
Parent terms: is a amidine-lyase activity
Aspect: molecular function
Evidence codes: IEA electronic annotation

Genes annotated directly (1):
- ADE13 (adenylosuccinase): enables, IEA
